facioscapulohumeral muscular dystrophy 2
Danio rerio, Alliance of Genome Resources disease annotations

A facioscapulohumeral muscular dystrophy that has material basis in digenic inheritance of a heterozygous mutation in the SMCHDI gene on 18p11.32 and a haplotype on chromosome 4 that is permissive for DUX4 expression.

Identifier: DOID:0111193
Synonyms: facioscapulohumeral muscular dystrophy 1B; facioscapulohumeral muscular dystrophy 2, digenic; facioscapulohumeral muscular dystrophy, type 1B; facioscapulohumeral muscular dystrophy, type 2; FSHD1B; FSHD2
Parent terms: is a digenic disease; is a facioscapulohumeral muscular dystrophy
Evidence codes: IEA electronic annotation

Associated genes (1):
- smchd1 (structural maintenance of chromosomes flexible hinge domain containing 1): implicated via orthology, IEA based on SMCHD1 (Hsa)
